# altered melanocortin system pathway

Organism: Homo sapiens
Source: Rat Genome Database Pathway Ontology annotations
Evidence codes: ISO sequence orthology; TAS traceable author statement

A melanocortin dependent system pathway that deviates from what its normal course should be. Mutations in the prohormone gene PMOC and the modifying enzyme PC1 are linked to obesity. Mutations in MC2R receptor and its accessory protein MRAP have been associated with type 1 and 2 familial glucocorticoid deficiency, respectively.

Genes annotated directly (5):
- AGRP (agouti related neuropeptide): TAS PMID:15189116
- MC4R (melanocortin 4 receptor): TAS PMID:15189116
- PCSK1 (proprotein convertase subtilisin/kexin type 1): TAS PMID:11874690; TAS PMID:15189116
- POMC (proopiomelanocortin): TAS PMID:11874690; TAS PMID:15189116
- SDC1 (syndecan 1): ISO PMID:15189116

Identifier: PW:0000366
Parent terms: is a altered energy homeostasis pathway; is a melanocortin system pathway; is a altered peptide and protein hormone signaling pathway
